Curated Gene Ontology annotations of one organism (part 3 of 4)
Evidence codes: EXP inferred from experiment; IC inferred by curator; IDA direct assay; IGC genomic context; IGI genetic interaction; IMP mutant phenotype; IPI physical interaction; ISA sequence alignment; ISS sequence or structural similarity; NAS non-traceable author statement; ND no data; TAS traceable author statement

cell redox homeostasis (biological process, GO:0045454)
- BAS2019 (Bacilliredoxin BA_2173/GBAA_2173/BAS2019): involved in, ISS
- BAS4061 (Bacilliredoxin BA_4378/GBAA_4378/BAS4061): involved in, ISS

cellular response to peptidoglycan (biological process, GO:0071224)
- prkC (Serine/threonine-protein kinase PrkC): involved in, IMP PMID:18984160

chemokine-mediated signaling pathway (biological process, GO:0070098)
- ftsX (Cell division protein FtsX): involved in, IMP PMID:21949405

exosporium assembly (biological process, GO:0070499)
- spoIVA (Stage IV sporulation protein A): involved in, IDA PMID:17114257

external encapsulating structure organization (biological process, GO:0045229)
- eag: involved in, IDA PMID:9106206

glucose metabolic process (biological process, GO:0006006)
- gap2 (Glyceraldehyde-3-phosphate dehydrogenase): involved in, IDA (occurs in cell surface; occurs in extracellular region) PMID:20727989
- gapN (Aldehyde dehydrogenase domain-containing protein): NOT involved in, IDA PMID:20727989
- gap1 (Glyceraldehyde-3-phosphate dehydrogenase): involved in, IDA PMID:20727989

glycerol metabolic process (biological process, GO:0006071)
- glpK (Glycerol kinase): involved in, ISS

glycerophospholipid biosynthetic process (biological process, GO:0046474)
- pcrB (Heptaprenylglyceryl phosphate synthase): involved in, TAS PMID:21761520

positive regulation of sporulation resulting in formation of a cellular spore (biological process, GO:0045881)
- ftsX: involved in, ISS

protein homooligomerization (biological process, GO:0051260)
- pagA (Protective antigen): involved in, IDA PMID:21037566; involved in, IDA PMID:16051798; involved in, IDA PMID:32810181

protein transmembrane transport (biological process, GO:0071806)
- pagA: involved in, IDA PMID:21037566; involved in, IDA PMID:16051798; involved in, IDA PMID:32810181

proteolysis (biological process, GO:0006508)
- lef (Lethal factor): involved in, IDA PMID:23152930

regulation of phagocytosis (biological process, GO:0050764)
- bclA (BclA C-terminal domain-containing protein): involved in, IDA PMID:22442442

regulation of sporulation (biological process, GO:0043937)
- gpmI (2,3-bisphosphoglycerate-independent phosphoglycerate mutase): involved in, IDA PMID:9830105

signal transduction (biological process, GO:0007165)
- prkC: involved in, IMP PMID:18984160
- GBAA_1861 (HTH LytTR-type domain-containing protein): involved in, TAS PMID:12721629

spore germination (biological process, GO:0009847)
- gerPA: involved in, TAS PMID:10715007
- gerPF: involved in, TAS PMID:10715007
- gerPB: involved in, TAS PMID:10715007
- prkC: involved in, IMP PMID:18984160
- gerPC: involved in, TAS PMID:10715007
- gerPD: involved in, TAS PMID:10715007
- gerPE: involved in, TAS PMID:10715007

spore wall assembly (biological process, GO:0042244)
- spoIVA: involved in, IMP PMID:17114257

sporulation resulting in formation of a cellular spore (biological process, GO:0030435)
- spoIVA: involved in, IDA PMID:17114257

symbiont-mediated activation of host plasminogen (biological process, GO:0044542)
- gap2: involved in, IDA in interaction with taxon 10090 PMID:20727989

symbiont-mediated cAMP intoxication of host cell (biological process, GO:0141042)
- cya (Calmodulin-sensitive adenylate cyclase): involved in, EXP PMID:15558214; involved in, EXP PMID:26978402

symbiont-mediated perturbation of host signal transduction pathway (biological process, GO:0052027)
- cya: involved in, IC PMID:11807546

symbiont-mediated suppression of host MAPK cascade (biological process, GO:0141070)
- pagA: involved in, IGI with UniProtKB:P15917 (occurs in lung microvascular endothelial cell) PMID:23626836

translocation of peptides or proteins into symbiont (biological process, GO:0051844)
- pagA: involved in, IDA PMID:1512256

S-layer (cellular component, GO:0030115)
- eag: located in, IDA PMID:9106206

bacterial nucleoid (cellular component, GO:0043590)
- cshA (DEAD-box ATP-dependent RNA helicase CshA): located in, ISS

catalytic complex (cellular component, GO:1902494)
- cya: part of, IMP PMID:11807546

cell surface (cellular component, GO:0009986)
- gap2: located in, IDA PMID:20727989

cellular_component (cellular component, GO:0005575)
- GBAA_2433: is active in, ND
- GBAA_3231: is active in, ND
- GBAA_5345: is active in, ND
- GBAA_2581: is active in, ND
- GBAA_4475: is active in, ND
- GBAA_2760: is active in, ND
- GBAA_0953: is active in, ND
- GBAA_3505: is active in, ND
- GBAA_0771: is active in, ND
- GBAA_2383: is active in, ND
- GBAA_5180: is active in, ND
- GBAA_2065: is active in, ND
- GBAA_5517: is active in, ND
- GBAA_5545: is active in, ND
- GBAA_5642: is active in, ND
- GBAA_3816: is active in, ND
- GBAA_5494: is active in, ND
- GBAA_3786: is active in, ND
- GBAA_0276: is active in, ND
- GBAA_4864: is active in, ND
- GBAA_5482: is active in, ND
- GBAA_1595: is active in, ND
- GBAA_3200: is active in, ND
- GBAA_5027: is active in, ND
- GBAA_3686: is active in, ND
- GBAA_3144: is active in, ND
- GBAA_2800: is active in, ND
- GBAA_2464: is active in, ND
- GBAA_3519: is active in, ND
- GBAA_3801: is active in, ND
- GBAA_2082: is active in, ND
- GBAA_2078: is active in, ND
- GBAA_4441: is active in, ND
- GBAA_2686: is active in, ND
- GBAA_3693: is active in, ND
- GBAA_3211: is active in, ND
- GBAA_1864: is active in, ND
- GBAA_1959: is active in, ND
- GBAA_3457: is active in, ND
- GBAA_2396: is active in, ND
- GBAA_1488: is active in, ND
- GBAA_5100: is active in, ND
- GBAA_5486: is active in, ND
- GBAA_1869: is active in, ND
- GBAA_4939: is active in, ND
- GBAA_3386: is active in, ND
- GBAA_1603: is active in, ND
- GBAA_3109: is active in, ND
- GBAA_3618: is active in, ND
- GBAA_4555: is active in, ND
- GBAA_5453: is active in, ND
- GBAA_4644: is active in, ND
- GBAA_3777: is active in, ND
- GBAA_4178: is active in, ND
- GBAA_3023: is active in, ND
- GBAA_5006: is active in, ND
- GBAA_5181: is active in, ND
- GBAA_2033: is active in, ND
- GBAA_3855: is active in, ND
- GBAA_2801: is active in, ND
- GBAA_4578: is active in, ND
- GBAA_2440: is active in, ND
- GBAA_4878: is active in, ND
- GBAA_5565: is active in, ND
- GBAA_0932: is active in, ND
- GBAA_1823: is active in, ND
- GBAA_5607: is active in, ND
- GBAA_2518: is active in, ND
- GBAA_1930: is active in, ND
- GBAA_3323: is active in, ND
- GBAA_1727: is active in, ND
- GBAA_4535: is active in, ND
- GBAA_0919: is active in, ND
- GBAA_4280: is active in, ND
- GBAA_2326: is active in, ND
- GBAA_3104: is active in, ND
- GBAA_3059: is active in, ND
- GBAA_1744: is active in, ND
- GBAA_2695: is active in, ND
- GBAA_3923: is active in, ND
- GBAA_3069: is active in, ND
- GBAA_2207: is active in, ND
- GBAA_2949: is active in, ND
- GBAA_2204: is active in, ND
- GBAA_4710: is active in, ND
- GBAA_2797: is active in, ND
- GBAA_2710: is active in, ND
- GBAA_2822: is active in, ND
- GBAA_5151: is active in, ND
- GBAA_5128: is active in, ND
- GBAA_2546: is active in, ND
- GBAA_3055: is active in, ND
- GBAA_2337: is active in, ND
- GBAA_2347: is active in, ND
- GBAA_3437: is active in, ND
- GBAA_3014: is active in, ND
- GBAA_4771: is active in, ND
- GBAA_3780: is active in, ND
- GBAA_2719: is active in, ND
- GBAA_3863: is active in, ND
- GBAA_2205: is active in, ND
- GBAA_5633: is active in, ND
- GBAA_0230: is active in, ND
- GBAA_2973: is active in, ND
- GBAA_2891: is active in, ND
- GBAA_3452: is active in, ND
- GBAA_1991: is active in, ND
- GBAA_4086: is active in, ND
- GBAA_2583: is active in, ND
- GBAA_3508: is active in, ND
- GBAA_4430: is active in, ND
- GBAA_5162: is active in, ND
- GBAA_3081: is active in, ND
- GBAA_2567: is active in, ND
- GBAA_2385: is active in, ND
- GBAA_1332: is active in, ND
- GBAA_0429: is active in, ND
- GBAA_5361: is active in, ND
- GBAA_5081: is active in, ND
- GBAA_4605: is active in, ND
- GBAA_5149: is active in, ND
- GBAA_0952: is active in, ND
- GBAA_3289: is active in, ND
- GBAA_5431: is active in, ND
- GBAA_4089: is active in, ND
- GBAA_2199: is active in, ND
- GBAA_4936: is active in, ND
- GBAA_4948: is active in, ND
- GBAA_2573: is active in, ND
- GBAA_2878: is active in, ND
- GBAA_2537: is active in, ND
- GBAA_4068: is active in, ND
- GBAA_5001: is active in, ND
- GBAA_2592: is active in, ND
- GBAA_2080: is active in, ND
- GBAA_3539: is active in, ND
- GBAA_2397: is active in, ND
- GBAA_4011: is active in, ND
- GBAA_2558: is active in, ND
- GBAA_2562: is active in, ND
- GBAA_4238: is active in, ND
- GBAA_4619: is active in, ND
- GBAA_2602: is active in, ND
- GBAA_3444: is active in, ND
- GBAA_3540: is active in, ND
- GBAA_1268: is active in, ND
- GBAA_3734: is active in, ND
- GBAA_0414: is active in, ND
- GBAA_2557: is active in, ND
- GBAA_2174: is active in, ND
- GBAA_2969: is active in, ND
- GBAA_3795: is active in, ND
- GBAA_3174: is active in, ND
- GBAA_1814: is active in, ND
- GBAA_3509: is active in, ND
- GBAA_2334: is active in, ND
- GBAA_3466: is active in, ND
- GBAA_2867: is active in, ND
- GBAA_2652: is active in, ND
- GBAA_4356: is active in, ND
- GBAA_5647: is active in, ND
- GBAA_4706: is active in, ND
- GBAA_4097: is active in, ND
- GBAA_3592: is active in, ND
- GBAA_1306: is active in, ND
- GBAA_1487: is active in, ND
- GBAA_2015: is active in, ND
- GBAA_2484: is active in, ND
- GBAA_2210: is active in, ND
- GBAA_2493: is active in, ND
- GBAA_3783: is active in, ND
- GBAA_3004: is active in, ND
- GBAA_4941: is active in, ND
- GBAA_2858: is active in, ND
- GBAA_2032: is active in, ND
- GBAA_2833: is active in, ND
- GBAA_2857: is active in, ND
- GBAA_0031: is active in, ND
- GBAA_1763: is active in, ND
- GBAA_2476: is active in, ND
- GBAA_2571: is active in, ND
- GBAA_2316: is active in, ND
- GBAA_1913: is active in, ND
- GBAA_1266: is active in, ND
- GBAA_5224: is active in, ND
- GBAA_3558: is active in, ND
- GBAA_1586: is active in, ND
- GBAA_0444: is active in, ND
- GBAA_2659: is active in, ND
- GBAA_2403: is active in, ND
- GBAA_2166: is active in, ND
- GBAA_0637: is active in, ND
- GBAA_3235: is active in, ND
- GBAA_0022: is active in, ND
- GBAA_3529: is active in, ND
- GBAA_2937: is active in, ND
- GBAA_3524: is active in, ND
- GBAA_3078: is active in, ND
- GBAA_2783: is active in, ND
- GBAA_1226: is active in, ND
- GBAA_2153: is active in, ND
- GBAA_2027: is active in, ND
- GBAA_3275: is active in, ND
- GBAA_5699: is active in, ND
- GBAA_4119: is active in, ND
- GBAA_5179: is active in, ND
- GBAA_2554: is active in, ND
- GBAA_4770: is active in, ND
- GBAA_4250: is active in, ND
- GBAA_1437: is active in, ND
- GBAA_5274: is active in, ND
- GBAA_1871: is active in, ND
- GBAA_3761: is active in, ND
- GBAA_3341: is active in, ND
- GBAA_3120: is active in, ND
- GBAA_3819: is active in, ND
- GBAA_3047: is active in, ND
- GBAA_3550: is active in, ND
- GBAA_2999: is active in, ND
- GBAA_0868: is active in, ND
- GBAA_2731: is active in, ND
- GBAA_2545: is active in, ND
- GBAA_4768: is active in, ND
- GBAA_4723: is active in, ND
- GBAA_4103: is active in, ND
- GBAA_3894: is active in, ND
- GBAA_3085: is active in, ND
- GBAA_4217: is active in, ND
- GBAA_5042: is active in, ND
- GBAA_2037: is active in, ND
- GBAA_0179: is active in, ND
- GBAA_4087: is active in, ND
- GBAA_3398: is active in, ND
- GBAA_4456: is active in, ND
- GBAA_4970: is active in, ND
- GBAA_2415: is active in, ND
- GBAA_5057: is active in, ND
- GBAA_0811: is active in, ND
- GBAA_4071: is active in, ND
- GBAA_3133: is active in, ND
- GBAA_5231: is active in, ND
- GBAA_5321: is active in, ND
- GBAA_2527: is active in, ND
- GBAA_3160: is active in, ND
- GBAA_5399: is active in, ND
- GBAA_5093: is active in, ND
- GBAA_4104: is active in, ND
- GBAA_3572: is active in, ND
- GBAA_3287: is active in, ND
- GBAA_5394: is active in, ND
- GBAA_3779: is active in, ND
- GBAA_3414: is active in, ND
- GBAA_1220: is active in, ND
- GBAA_5266: is active in, ND
- GBAA_2688: is active in, ND
- GBAA_3523: is active in, ND
- GBAA_0478: is active in, ND
- GBAA_1501: is active in, ND
- GBAA_3281: is active in, ND
- GBAA_2565: is active in, ND
- GBAA_2010: is active in, ND
- GBAA_3806: is active in, ND
- GBAA_4102: is active in, ND
- GBAA_3389: is active in, ND
- GBAA_2184: is active in, ND
- GBAA_0472: is active in, ND
- GBAA_3804: is active in, ND
- GBAA_5483: is active in, ND
- GBAA_1638: is active in, ND
- GBAA_1571: is active in, ND
- GBAA_2690: is active in, ND
- GBAA_2626: is active in, ND
- GBAA_3272: is active in, ND
- GBAA_3371: is active in, ND
- GBAA_2327: is active in, ND
- GBAA_3822: is active in, ND
- GBAA_1919: is active in, ND
- GBAA_3318: is active in, ND
- GBAA_3056: is active in, ND
- GBAA_2178: is active in, ND
- GBAA_3178: is active in, ND
- GBAA_3123: is active in, ND
- GBAA_1837: is active in, ND
- GBAA_1278: is active in, ND
- GBAA_2670: is active in, ND
- GBAA_4160: is active in, ND
- GBAA_4912: is active in, ND
- GBAA_5165: is active in, ND
- GBAA_5702: is active in, ND
- GBAA_2779: is active in, ND
- GBAA_2865: is active in, ND
- GBAA_3815: is active in, ND
- GBAA_2941: is active in, ND
- GBAA_4783: is active in, ND
- GBAA_2364: is active in, ND
- GBAA_3336: is active in, ND
- GBAA_2656: is active in, ND
- GBAA_4118: is active in, ND
- GBAA_3802: is active in, ND
- GBAA_0223: is active in, ND
- GBAA_5098: is active in, ND
- GBAA_4349: is active in, ND
- GBAA_1663: is active in, ND
- GBAA_0500: is active in, ND
- GBAA_0759: is active in, ND
- GBAA_0168: is active in, ND
- GBAA_5295: is active in, ND
- GBAA_2275: is active in, ND
- GBAA_2441: is active in, ND
- GBAA_2148: is active in, ND
- GBAA_2532: is active in, ND
- GBAA_2749: is active in, ND
- GBAA_2466: is active in, ND
- GBAA_3310: is active in, ND
- GBAA_3826: is active in, ND
- GBAA_2767: is active in, ND
- GBAA_2473: is active in, ND
- GBAA_3340: is active in, ND
- GBAA_2093: is active in, ND
- GBAA_4132: is active in, ND
- GBAA_0957: is active in, ND
- GBAA_1282: is active in, ND
- GBAA_4787: is active in, ND
- GBAA_2218: is active in, ND
- GBAA_1728: is active in, ND
- GBAA_2097: is active in, ND
- GBAA_4095: is active in, ND
- GBAA_4320: is active in, ND
- GBAA_2434: is active in, ND
- GBAA_2122: is active in, ND
- GBAA_5358: is active in, ND
- GBAA_2040: is active in, ND
- GBAA_4665: is active in, ND
- GBAA_4239: is active in, ND
- GBAA_4117: is active in, ND
- GBAA_3800: is active in, ND
- GBAA_3630: is active in, ND
- GBAA_3140: is active in, ND
- GBAA_5002: is active in, ND
- GBAA_3225: is active in, ND
- GBAA_3046: is active in, ND
- GBAA_0471: is active in, ND
- GBAA_4884: is active in, ND
- GBAA_2971: is active in, ND
- GBAA_5325: is active in, ND
- GBAA_3641: is active in, ND
- GBAA_5046: is active in, ND
- GBAA_1279: is active in, ND
- GBAA_3792: is active in, ND
- GBAA_3821: is active in, ND
- GBAA_5452: is active in, ND
- GBAA_1444: is active in, ND
- GBAA_3759: is active in, ND
- GBAA_2172: is active in, ND
- GBAA_0440: is active in, ND
- GBAA_3811: is active in, ND
- GBAA_2965: is active in, ND
- GBAA_4468: is active in, ND
- GBAA_5271: is active in, ND
- GBAA_3290: is active in, ND
- GBAA_4579: is active in, ND
- GBAA_2123: is active in, ND
- GBAA_3828: is active in, ND
- GBAA_2622: is active in, ND
- GBAA_4265: is active in, ND
- GBAA_1002: is active in, ND
- GBAA_2500: is active in, ND
- GBAA_3706: is active in, ND
- GBAA_0483: is active in, ND

cytoplasm (cellular component, GO:0005737)
- spoIVA: located in, ISS

cytosol (cellular component, GO:0005829)
- gap2: located in, IDA PMID:20727989
- gapN: located in, IDA PMID:20727989
- gap1: located in, IDA PMID:20727989

endospore-forming forespore (cellular component, GO:0042601)
- spoIVA: located in, ISS

extracellular region (cellular component, GO:0005576)
- pagA: located in, EXP PMID:12606539; located in, EXP PMID:11207581
- gap2: located in, IDA PMID:20727989
- cya: located in, EXP PMID:3149607
- lef: located in, EXP PMID:2509294

host cell cytosol (cellular component, GO:0044164)
- pagA: is active in, IDA PMID:1512256
- cya: is active in, IDA PMID:1512256

host cell plasma membrane (cellular component, GO:0020002)
- pagA: located in, EXP PMID:11700562; located in, EXP PMID:14507921

intracellular immature spore (cellular component, GO:0042763)
- sleL (Cortical fragment-lytic enzyme): located in, EXP PMID:22343356

membrane (cellular component, GO:0016020)
- gap2: located in, IDA PMID:20727989
- gap1: located in, IDA PMID:20727989

plasma membrane (cellular component, GO:0005886)
- prkC: located in, ISS PMID:18984160
- ftsX: located in, ISS
- srtA (Sortase A): located in, ISS

spore wall (cellular component, GO:0031160)
- spoIVA: located in, ISS

3-dehydroshikimate dehydratase activity (molecular function, GO:0046565)
- asbF (3-dehydroshikimate dehydratase): enables, EXP PMID:18955706

ATP binding (molecular function, GO:0005524)
- spoIVA: enables, ISS
- cshA: enables, ISS
- cya: enables, IMP PMID:11807546

ATP hydrolysis activity (molecular function, GO:0016887)
- spoIVA: enables, ISS

GTPase activity (molecular function, GO:0003924)
- tubZ (Tubulin-like protein TubZ): enables, EXP PMID:18179418; enables, EXP PMID:18198178

L-tryptophan 2,3-dioxygenase activity (molecular function, GO:0004833)
- kynA: enables, ISS

NAD+ synthase activity (molecular function, GO:0008795)
- nadE (NH(3)-dependent NAD(+) synthetase): enables, EXP PMID:17642516

RNA binding (molecular function, GO:0003723)
- cshA: enables, ISS

RNA helicase activity (molecular function, GO:0003724)
- cshA: enables, ISS

adenylate cyclase activator activity (molecular function, GO:0010856)
- cya: enables, IMP PMID:11807546

adenylate cyclase activity (molecular function, GO:0004016)
- cya: enables, EXP PMID:2108958; enables, EXP PMID:11807546; enables, EXP PMID:6285339

arylformamidase activity (molecular function, GO:0004061)
- kynB: enables, IDA PMID:24942958; enables, ISS PMID:14592712

calcium ion binding (molecular function, GO:0005509)
- pagA: enables, IDA PMID:21037566

calcium- and calmodulin-responsive adenylate cyclase activity (molecular function, GO:0008294)
- cya: enables, IDA PMID:2108958; enables, IMP PMID:11807546

calmodulin binding (molecular function, GO:0005516)
- cya: enables, IPI with UniProtKB:P0DP23 PMID:11807546; enables, IPI with UniProtKB:P0DP24 PMID:11807546; enables, IPI with UniProtKB:P0DP25 PMID:11807546

channel activity (molecular function, GO:0015267)
- pagA: enables, IDA (has input UniProtKB:P40136; has input UniProtKB:P15917; part of translocation of peptides or proteins into symbiont) PMID:16051798; enables, IDA (has input UniProtKB:P15917; part of translocation of peptides or proteins into symbiont) PMID:21037566; enables, IDA (has input UniProtKB:P15917; part of translocation of peptides or proteins into symbiont) PMID:32810181

dATP binding (molecular function, GO:0032564)
- cya: enables, EXP (has input ChEBI:16284) PMID:11807546

dihydroorotase activity (molecular function, GO:0004151)
- pyrC (Dihydroorotase): enables, EXP PMID:27499369

glyceraldehyde-3-phosphate dehydrogenase (NAD+) (phosphorylating) activity (molecular function, GO:0004365)
- gap2: enables, IDA (occurs in cell surface; occurs in extracellular region) PMID:20727989
- gapN: NOT enables, IDA PMID:20727989

glyceraldehyde-3-phosphate dehydrogenase (NADP+) (phosphorylating) activity (molecular function, GO:0047100)
- gapN: NOT enables, IDA PMID:20727989
- gap1: enables, IDA PMID:20727989

glycerol kinase activity (molecular function, GO:0004370)
- glpK: enables, ISS

glycine-tRNA ligase activity (molecular function, GO:0004820)
- glyQS (Glycine--tRNA ligase): enables, ISS

heme binding (molecular function, GO:0020037)
- kynA: enables, ISS

heptaprenylglyceryl phosphate synthase activity (molecular function, GO:0120536)
- pcrB: enables, TAS PMID:21761520

identical protein binding (molecular function, GO:0042802)
- pagA: enables, IPI with UniProtKB:P13423 PMID:15044490; enables, IPI with UniProtKB:P13423 PMID:15326297; enables, IPI with UniProtKB:P13423 PMID:15530370

manganese ion binding (molecular function, GO:0030145)
- gpmI: enables, IDA PMID:17085493

metal ion binding (molecular function, GO:0046872)
- cya: enables, IMP PMID:11807546

metalloendopeptidase activity (molecular function, GO:0004222)
- lef: enables, IDA (negatively regulates MAPK cascade; has input UniProtKB:Q02750; has input UniProtKB:P31938; has input UniProtKB:P36507) PMID:9563949; enables, IDA (has input UniProtKB:Q2LKW6; positively regulates NLRP1 inflammasome complex assembly) PMID:23818853; enables, IDA PMID:14718925

metallopeptidase activity (molecular function, GO:0008237)
- lef: enables, ISA PMID:7854123

Organism: Bacillus anthracis
